Organism: Macaca mulatta
Source: Gene Ontology annotations
Aspect: biological process
Evidence codes: IEA electronic annotation

Genes annotated directly (2):
- ASTL (astacin like metalloendopeptidase): involved in, IEA
- ZP4: involved in, IEA

GO term: negative regulation of binding of sperm to zona pellucida
Any process that stops, prevents or reduces the frequency, rate or extent of binding of sperm to the zona pellucida.
Identifier: GO:2000360
Parent terms: is a negative regulation of cellular process; is a negative regulation of reproductive process; is a regulation of binding of sperm to zona pellucida
Regulates: negatively regulates binding of sperm to zona pellucida
